Gene list: peg10
Species: Homo sapiens
Database: Harmonizome dataset GeneRIF Biological Term Annotations
Description: paternally expressed 10. This is a paternally expressed imprinted gene that is thought to have been derived from the Ty3/Gypsy family of retrotransposons. It contains two overlapping open reading frames, RF1 and RF2, and expresses two proteins: a shorter, gag-like protein (with a CCHC-type zinc finger domain) from RF1; and a longer, gag/pol-like fusion protein (with an additional aspartic protease motif) from RF1/RF2 by -1 translational frameshifting (-1 FS). While -1 FS has been observed in RNA viruses and transposons in both prokaryotes and eukaryotes, this gene represents the first example of -1 FS in a eukaryotic cellular gene. This gene is highly conserved across mammalian species and retains the heptanucleotide (GGGAAAC) and pseudoknot elements required for -1 FS. It is expressed in adult and embryonic tissues (most notably in placenta) and reported to have a role in cell proliferation, differentiation and apoptosis. Overexpression of this gene has been associated with several malignancies, such as hepatocellular carcinoma and B-cell lymphocytic leukemia. Knockout mice lacking this gene showed early embryonic lethality with placental defects, indicating the importance of this gene in embryonic development. Additional isoforms resulting from alternatively spliced transcript variants, and use of upstream non-AUG (CUG) start codon have been reported for this gene. [provided by RefSeq, Oct 2014] (NCBI Entrez Gene Database, 23089)
Set type: biological term
Association: gene-biological term associations from literature-supported statements describing functions of genes
Measurement: association by literature curation

Genes (9):
PEG10 CCL19 CXCL13 TSG101 CXCR5 SIAH1 MYC MECP2 CCR7
